Organism: Homo sapiens
Source: miEAA, miRTarBase mature

microRNAs (9):
- hsa-let-7e-5p
- hsa-miR-30b-5p
- hsa-miR-30c-5p
- hsa-miR-3189-5p
- hsa-miR-3674
- hsa-miR-4758-3p
- hsa-miR-548av-3p
- hsa-miR-5699-5p
- hsa-miR-92b-3p

microRNA set: RBM14
